drug-induced hepatitis
Caenorhabditis elegans, Alliance of Genome Resources disease annotations

Liver disease lasting six months or more, caused by an adverse drug effect. The adverse effect may result from a direct toxic effect of a drug or metabolite, or an idiosyncratic response to a drug or metabolite.

Identifier: DOID:2044
Synonyms: chronic hepatitis, drug-induced; chronic hepatitis, drug-related; Drug-Induced Hepatitides; Drug-Induced Liver Injury, Chronic
Parent terms: is a Chemical and Drug Induced Liver Injury; is a Chronic Hepatitis
Evidence codes: IEA electronic annotation

Associated genes (45):
- cyp-14A1 (CYtochrome P450 family): implicated via orthology, IEA based on Cyp2e1 (Rno)
- cyp-14A2 (CYtochrome P450 family): implicated via orthology, IEA based on Cyp2e1 (Rno)
- cyp-14A4 (CYtochrome P450 family): implicated via orthology, IEA based on Cyp2e1 (Rno)
- cyp-14A5 (CYtochrome P450 family): implicated via orthology, IEA based on Cyp2e1 (Rno)
- cyp-23A1 (CYtochrome P450 family): implicated via orthology, IEA based on Cyp2e1 (Rno)
- cyp-33A1 (CYtochrome P450 family): implicated via orthology, IEA based on Cyp2e1 (Rno)
- cyp-33B1 (CYtochrome P450 family): implicated via orthology, IEA based on Cyp2e1 (Rno)
- cyp-33C1 (CYtochrome P450 family): implicated via orthology, IEA based on Cyp2e1 (Rno)
- cyp-33C11 (CYtochrome P450 family): implicated via orthology, IEA based on Cyp2e1 (Rno)
- cyp-33C12 (CYtochrome P450 family): implicated via orthology, IEA based on Cyp2e1 (Rno)
- cyp-33C2 (CYtochrome P450 family): implicated via orthology, IEA based on Cyp2e1 (Rno)
- cyp-33C3 (CYtochrome P450 family): implicated via orthology, IEA based on Cyp2e1 (Rno)
- cyp-33C4 (CYtochrome P450 family): implicated via orthology, IEA based on Cyp2e1 (Rno)
- cyp-33C5 (CYtochrome P450 family): implicated via orthology, IEA based on Cyp2e1 (Rno)
- cyp-33C6 (CYtochrome P450 family): implicated via orthology, IEA based on Cyp2e1 (Rno)
- cyp-33C7 (CYtochrome P450 family): implicated via orthology, IEA based on Cyp2e1 (Rno)
- cyp-33C8 (CYtochrome P450 family): implicated via orthology, IEA based on Cyp2e1 (Rno)
- cyp-33C9 (CYtochrome P450 family): implicated via orthology, IEA based on Cyp2e1 (Rno)
- cyp-33E1 (CYtochrome P450 family): implicated via orthology, IEA based on Cyp2e1 (Rno)
- cyp-33E2 (CYtochrome P450 family): implicated via orthology, IEA based on Cyp2e1 (Rno)
- cyp-34A1 (CYtochrome P450 family): implicated via orthology, IEA based on Cyp2e1 (Rno)
- cyp-34A10 (CYtochrome P450 family): implicated via orthology, IEA based on Cyp2e1 (Rno)
- cyp-34A2 (CYtochrome P450 family): implicated via orthology, IEA based on Cyp2e1 (Rno)
- cyp-34A5 (CYtochrome P450 family): implicated via orthology, IEA based on Cyp2e1 (Rno)
- cyp-34A6 (CYtochrome P450 family): implicated via orthology, IEA based on Cyp2e1 (Rno)
- cyp-34A7 (CYtochrome P450 family): implicated via orthology, IEA based on Cyp2e1 (Rno)
- cyp-34A8 (CYtochrome P450 family): implicated via orthology, IEA based on Cyp2e1 (Rno)
- cyp-34A9 (CYtochrome P450 family): implicated via orthology, IEA based on Cyp2e1 (Rno)
- cyp-35A1 (CYtochrome P450 family): implicated via orthology, IEA based on Cyp2e1 (Rno)
- cyp-35A2 (CYtochrome P450 family): implicated via orthology, IEA based on Cyp2e1 (Rno)
- cyp-35A3 (CYtochrome P450 family): implicated via orthology, IEA based on Cyp2e1 (Rno)
- cyp-35A4 (CYtochrome P450 family): implicated via orthology, IEA based on Cyp2e1 (Rno)
- cyp-35A5 (CYtochrome P450 family): implicated via orthology, IEA based on Cyp2e1 (Rno)
- cyp-35B1 (CYtochrome P450 family): implicated via orthology, IEA based on Cyp2e1 (Rno)
- cyp-35B2 (CYtochrome P450 family): implicated via orthology, IEA based on Cyp2e1 (Rno)
- cyp-35B3 (CYtochrome P450 family): implicated via orthology, IEA based on Cyp2e1 (Rno)
- cyp-35C1 (CYtochrome P450 family): implicated via orthology, IEA based on Cyp2e1 (Rno)
- cyp-35D1 (putative cytochrome P450 cyp-35D1): implicated via orthology, IEA based on Cyp2e1 (Rno)
- cyp-36A1 (putative cytochrome P450 CYP36A1): implicated via orthology, IEA based on Cyp2e1 (Rno)
- dach-1 (CYtochrome P450 family): implicated via orthology, IEA based on Cyp2e1 (Rno)
- daf-9 (3-ketosteroid oxygenase;Cytochrome P450): implicated via orthology, IEA based on Cyp2e1 (Rno)
- hmgr-1 (3-hydroxy-3-methylglutaryl coenzyme A reductase): implicated via orthology, IEA based on Hmgcr (Rno)
- mrp-1 (ABC-type glutathione-S-conjugate transporter): implicated via orthology, IEA based on ABCC2 (Hsa)
- mrp-2 (ABC-type glutathione-S-conjugate transporter): implicated via orthology, IEA based on ABCC2 (Hsa)
- mrp-7 (Multidrug resistance protein mrp-7): implicated via orthology, IEA based on ABCC2 (Hsa)
